PONALRESTAT
Homo sapiens, Probes & Drugs

Targets (8):
- AKR1A1 (aldo-keto reductase family 1 member A1): biochemical pActivity 5.7
- AKR1B1 (aldo-keto reductase family 1 member B): inhibitor; biochemical pActivity 7.25
- CYP1A2 (cytochrome P450 family 1 subfamily A member 2): biochemical pActivity 4.5
- HSD17B10 (hydroxysteroid 17-beta dehydrogenase 10): biochemical pActivity 4.4
- KMT2A (lysine methyltransferase 2A): biochemical pActivity 4.45
- LEF: biochemical pActivity 4.9
- MEN1 (menin 1): biochemical pActivity 4.45
- SLC5A4 (solute carrier family 5 member 4): blocker
